Organism: Drosophila melanogaster
Source: FlyEnrichr
Each entry lists genes linked to the term through PubMed papers that mention both.

dsh, ds, frtz, osk, Arp1 (abdomen)
NLaz, Acer, ACC, casp, bsk (adipose system)
192347, N, wg, Sod2, exex, FRG1, Delta (adult muscle system)
oc, salm, Dscam1, hb, Eph, toy, Sema1a, ey (antennal sense organ)
Shmt, Hira, fog, dl, asf1, bcd, T48, tll (blastoderm embryo)
ppk25, sgg, Mad, wg, sano, TrpA1, atk, ppk19 (chemosensory sensory organ)
Graf, wg, zuc, Ca-alpha1D, Egfr, armi, hh (compartment)
kis, dpp, wg, STUB1, dve, Eph, bsk, N (compartment boundary)
dy, tyn, m, kkv, knk (cuticle)
Col4a1, wg, fra, shg, D, ey, wit (epithelium)
Inx2, upd1, wg, CycE, osa, dpp (eye disc anterior to the morphogenetic furrow)
192347, so, sim, gl, e, tnc, Lk (foregut)
Trl, N, numb, Rab4, insc, Mip (ganglion)
kirre, porin, ths, htl, Cds, sns (gonadal sheath)
ds, Myo31DF, PPO1, FoxL1, Lgr1, crb, sdt, RYa (hindgut)
Cp36, GluRIIA, GluRIIB, Su(var)205, lov, FoxL1, hb, Ubx (late embryo)
up, en, tn, Dll, nmo, Scr, pk (leg)
mir-9a, p53, chinmo, Ance, Mlh1, tra, BigH1, bam (male reproductive system)
Pgant4, Tango1, Piezo, Sur, Hand, Crys, nub (midgut)
Pgant4, Tango1, Sur, Hand, Crys (peritrophic membrane)
CSN1a, ftz-f1, Edg84A, Ubx, Burs, sens, br (prepupa)
Gr64a, Gr22e, Gr33a, Gr43a, Obp69a, Ir25a, Ir76b (sensillum)
dec, Vm32E, tor, 35990, Egfr, tsl, fs(1)N, Vm26Ab (vitelline membrane)

Collection: Anatomy GeneRIF
